# sphingolipid translocation

Organism: Arabidopsis thaliana
Source: Gene Ontology annotations
Aspect: biological process
Evidence codes: IMP mutant phenotype

The movement of a sphingolipid molecule from one leaflet of a membrane bilayer to the opposite leaflet.

Genes annotated directly (1):
- TET8 (tetraspanin8): involved in, IMP PMID:37950906

Identifier: GO:0099039
Parent terms: is a lipid translocation; is a nitrogen compound transport
